Organism: Canis lupus familiaris
Source: Gene Ontology annotations
Aspect: molecular function
Evidence codes: IBA biological aspect of ancestor; IEA electronic annotation

Genes annotated directly (3):
- SLC1A4 (solute carrier family 1 member 4): enables, IBA; IEA
- SLC36A2 (solute carrier family 36 member 2): enables, IBA; IEA
- SLC36A4 (solute carrier family 36 member 4): enables, IBA; IEA

Genes annotated directly: enables, IEA (5):
- SFXN1 (sideroflexin 1)
- SLC36A1 (solute carrier family 36 member 1)
- SLC38A3 (solute carrier family 38 member 3)
- SLC3A2 (solute carrier family 3 member 2)
- SLC7A8 (solute carrier family 7 member 8)

GO term: L-alanine transmembrane transporter activity
Enables the transfer of L-alanine from one side of a membrane to the other. L-alanine is the L-enantiomer of 2-aminopropanoic acid.
Identifier: GO:0015180
Parent terms: is a L-amino acid transmembrane transporter activity; is a alanine transmembrane transporter activity
